# positive regulation of low-density lipoprotein particle receptor catabolic process (GO:0032805)

Organism: Homo sapiens
Source: miEAA, GO Annotations indirect mature

microRNAs (75):
- hsa-miR-1182
- hsa-miR-1208
- hsa-miR-124-3p
- hsa-miR-1249-5p
- hsa-miR-1295b-5p
- hsa-miR-1303
- hsa-miR-1304-3p
- hsa-miR-1343-5p
- hsa-miR-1908-5p
- hsa-miR-1912-3p
- hsa-miR-1915-3p
- hsa-miR-192-5p
- hsa-miR-193a-5p
- hsa-miR-199a-3p
- hsa-miR-199a-5p
- hsa-miR-19b-3p
- hsa-miR-215-5p
- hsa-miR-218-1-3p
- hsa-miR-3126-5p
- hsa-miR-3150a-3p
- hsa-miR-3174
- hsa-miR-3175
- hsa-miR-320a-3p
- hsa-miR-320b
- hsa-miR-320c
- hsa-miR-320d
- hsa-miR-320e
- hsa-miR-335-5p
- hsa-miR-3612
- hsa-miR-367-5p
- hsa-miR-3976
- hsa-miR-4423-5p
- hsa-miR-4429
- hsa-miR-4446-3p
- hsa-miR-4644
- hsa-miR-4656
- hsa-miR-4667-5p
- hsa-miR-4695-5p
- hsa-miR-4700-5p
- hsa-miR-4721
- hsa-miR-4722-5p
- hsa-miR-4768-3p
- hsa-miR-4802-5p
- hsa-miR-483-5p
- hsa-miR-485-5p
- hsa-miR-500b-3p
- hsa-miR-5586-3p
- hsa-miR-6089
- hsa-miR-650
- hsa-miR-6501-5p
- hsa-miR-6515-5p
- hsa-miR-6721-5p
- hsa-miR-6758-5p
- hsa-miR-6760-3p
- hsa-miR-6761-5p
- hsa-miR-6763-5p
- hsa-miR-6764-5p
- hsa-miR-6797-5p
- hsa-miR-6825-5p
- hsa-miR-6852-5p
- hsa-miR-6856-5p
- hsa-miR-6864-5p
- hsa-miR-6873-5p
- hsa-miR-6875-5p
- hsa-miR-6882-5p
- hsa-miR-7106-5p
- hsa-miR-7107-5p
- hsa-miR-7112-5p
- hsa-miR-744-3p
- hsa-miR-759
- hsa-miR-765
- hsa-miR-7845-5p
- hsa-miR-7851-3p
- hsa-miR-8089
- hsa-miR-939-5p
